Organism: Arabidopsis thaliana
Source: Gene Ontology annotations
Aspect: molecular function
Evidence codes: IBA biological aspect of ancestor; IDA direct assay; IEA electronic annotation; ISS sequence or structural similarity

Genes annotated directly (48):
- AT5G58520 (Protein kinase superfamily protein): enables, ISS PMID:16429265
- STY8: enables, ISS PMID:16429265
- AT5G66710 (Protein kinase superfamily protein): enables, ISS PMID:16429265
- AT2G35050 (kinase superfamily with octicosapeptide/Phox/Bem1p domain-containing protein): enables, ISS PMID:16429265
- AT1G16270 (kinase superfamily with octicosapeptide/Phox/Bem1p domain-containing protein): enables, ISS PMID:16429265
- AT1G79570 (kinase superfamily with octicosapeptide/Phox/Bem1p domain-containing protein): enables, ISS PMID:16429265
- AT5G11850 (Protein kinase superfamily protein): enables, ISS PMID:16429265
- AT1G73660: enables, ISS PMID:16429265
- AT5G57610 (kinase superfamily with octicosapeptide/Phox/Bem1p domain-containing protein): enables, ISS PMID:16429265
- AT1G18160 (Protein kinase superfamily protein): enables, ISS PMID:16429265
- AT5G49470: enables, ISS PMID:16429265
- ATN1 (Protein kinase superfamily protein): enables, ISS PMID:16429265
- AT3G58760 (Integrin-linked protein kinase family): enables, ISS PMID:16429265
- ATMRK1 (Protein kinase superfamily protein): enables, ISS PMID:16429265
- AT2G24360 (Protein kinase superfamily protein): enables, ISS PMID:16429265
- AT3G06640: enables, ISS PMID:16429265
- HT1 (Protein kinase superfamily protein): enables, ISS PMID:16429265
- AT1G04700: enables, ISS PMID:16429265
- AT5G01850 (Protein kinase superfamily protein): enables, ISS PMID:16429265
- AT3G46930 (Protein kinase superfamily protein): enables, ISS PMID:16429265
- AT4G18950 (Integrin-linked protein kinase family): enables, ISS PMID:16429265
- AT5G50180 (Protein kinase superfamily protein): enables, ISS PMID:16429265
- AT1G67890: enables, ISS PMID:16429265
- AT5G40540 (Protein kinase superfamily protein): enables, ISS PMID:16429265
- AT3G59830 (Integrin-linked protein kinase family): enables, ISS PMID:16429265
- STY17: enables, ISS PMID:16429265
- STY46: enables, IDA PMID:30042778; ISS PMID:16429265
- AT4G24480 (Protein kinase superfamily protein): enables, ISS PMID:16429265
- AT5G50000 (Protein kinase superfamily protein): enables, ISS PMID:16429265
- AT4G14780 (Protein kinase superfamily protein): enables, ISS PMID:16429265
- CTR1 (Protein kinase superfamily protein): enables, ISS PMID:16429265
- AT3G46920 (kinase superfamily with octicosapeptide/Phox/Bem1p domain-containing protein): enables, ISS PMID:16429265
- AT2G43850 (Integrin-linked protein kinase family): enables, ISS PMID:16429265
- AT2G31800 (Integrin-linked protein kinase family): enables, ISS PMID:16429265
- VIK (VH1-interacting kinase): enables, ISS PMID:16429265
- AT3G06620: enables, ISS PMID:16429265
- AT5G58950 (Protein kinase superfamily protein): enables, ISS PMID:16429265
- EDR1 (Protein kinase superfamily protein): enables, ISS PMID:16429265
- AT4G23050: enables, ISS PMID:16429265
- AT4G31170 (Protein kinase superfamily protein): enables, ISS PMID:16429265
- AT3G50720 (Protein kinase superfamily protein): enables, ISS PMID:16429265
- ADK1: enables, IDA PMID:7527390
- AT1G64300 (Protein kinase family protein): enables, ISS PMID:16429265
- PPK1 (putative protein kinase 1): enables, IEA; IBA
- AT5G41730 (Protein kinase family protein): enables, ISS PMID:16429265
- AT3G50730 (Protein kinase superfamily protein): enables, ISS PMID:16429265
- AT1G01450 (Protein kinase superfamily protein): enables, ISS PMID:16429265
- AT3G01490 (Protein kinase superfamily protein): enables, ISS PMID:16429265

Genes annotated directly: enables, IEA (5):
- FC2
- FC1
- AME3 (Protein kinase superfamily protein)
- SD1-29 (S-domain-1 29)
- YAK1 (YAK1-like protein 1)

Further genes annotated to more specific terms (11):
MKK5, MEK1, MKK10, MKK4, MAPKKK20, MKK9, MKK8, MKK3, MKK6, MKK7, MKK2

GO term: protein serine/threonine/tyrosine kinase activity
Catalysis of the reactions: ATP + a protein serine = ADP + protein serine phosphate; ATP + a protein threonine = ADP + protein threonine phosphate; and ATP + a protein tyrosine = ADP + protein tyrosine phosphate.
Identifier: GO:0004712
Synonyms: dual-specificity kinase activity; dual-specificity protein kinase
Parent terms: is a protein kinase activity
Child terms with annotated genes: MAP kinase kinase activity (12)
